# extracellular matrix constituent conferring elasticity

Organism: Rattus norvegicus
Source: Gene Ontology annotations
Aspect: molecular function
Evidence codes: IEA electronic annotation; IMP mutant phenotype; ISO sequence orthology

A component of the extracellular matrix that enables the matrix to recoil after transient stretching.

Genes annotated directly (2):
- Emilin1 (elastin microfibril interfacer 1): enables, IEA; ISO
- Eln (elastin): enables, IMP PMID:10090127; ISO

Identifier: GO:0030023
Parent terms: is a extracellular matrix structural constituent; is a structural molecule activity conferring elasticity
